VCAM-1 messenger RNA (VCAM1 mRNA)
Therapeutic Target Database, literature-reported target

Gene: VCAM1
Synonyms: Vascular cell adhesion protein 1 (mRNA); Vascular cell adhesion molecule 1 (mRNA); VCAM-1 (mRNA); V-CAM 1 (mRNA); INCAM-100 (mRNA); CD106 antigen (mRNA); CD106 (mRNA)
Class: mRNA target
Function: Appears to function in leukocyte-endothelial cell adhesion. Interacts with integrin alpha-4/beta-1 (ITGA4/ITGB1) on leukocytes, and mediates both adhesion and signal transduction. The VCAM1/ITGA4/ITGB1 interaction may play a pathophysiologic role both in immune responses and in leukocyte emigration to sites of inflammation. Important in cell-cell recognition.

Drugs by highest clinical status
Investigative: ISIS 3792; ISIS 3801; SYMBIOPOLYOL (inhibitor); ISIS 5876; ISIS 5875; ISIS 3804; ISIS 5884; ISIS 3805; ISIS 5874
